Organism: Caenorhabditis elegans
Source: WormEnrichr library Anatomic Associations WormBase 2018
Set type: genes associated with an anatomical structure

Genes (34):
- ace-1 (Acetylcholinesterase 1)
- arrd-17 (Arrestin domain-containing protein 17)
- asic-1 (Degenerin-like protein asic-1)
- atat-2 (Alpha-tubulin N-acetyltransferase 2)
- bas-1 (Aromatic-L-amino-acid decarboxylase)
- cat-1 (Major facilitator superfamily (MFS) profile domain-containing protein)
- cat-2 (Biopterin-dependent aromatic amino acid hydroxylase family profile domain-containing protein;Tyrosine 3-monooxygenase)
- cat-4 (GTP cyclohydrolase 1)
- ceh-40 (Homeobox protein ceh-40)
- che-2 (WD_REPEATS_REGION domain-containing protein)
- cle-1 (Collagen alpha-1(XVIII) chain;Endostatin domain-containing protein;Fibronectin type-III domain-containing protein)
- dat-1 (Sodium-dependent dopamine transporter)
- dop-2 (Dopamine receptor 2)
- efhc-1 (DM10 domain-containing protein)
- egl-43 (Zinc finger protein egl-43)
- flp-22 (SPSAKWMRF-amide 3)
- hlh-13 (Helix-loop-helix protein 13)
- mapk-15 (Mitogen-activated protein kinase 15)
- nhr-67 (Nuclear hormone receptor family member nhr-67)
- nid-1 (Nidogen)
- octr-1 (G-protein coupled receptors family 1 profile domain-containing protein)
- pnc-1 (nicotinamidase)
- ptc-3 (Protein patched homolog 3)
- qdpr-1 (Dihydropteridine reductase)
- sin-3 (Paired amphipathic helix protein sin-3)
- sng-1 (Synaptogyrin homolog 1)
- srab-12 (Serpentine Receptor, class AB (class A-like))
- sulp-2 (STAS domain-containing protein)
- tba-9 (Tubulin alpha chain)
- tbb-4 (Tubulin beta-4 chain)
- tsp-17 (Tetraspanin-17)
- tyra-3 (G-protein coupled receptors family 1 profile domain-containing protein)
- unc-47 (Vesicular GABA transporter)
- unc-9 (Innexin;Innexin unc-9)

Gene list: CEPVL(WBbt:0004933)
